thanatophoric dysplasia
Xenopus tropicalis, Alliance of Genome Resources disease annotations

An osteochondrodysplasia that results in short arms and legs with excess folds of skin.

Identifier: DOID:13481
Synonyms: Thanatophoric Dwarfism; Thanatophoric Dwarfisms; thanatophoric dysplasias; thanatophoric short stature
Parent terms: is a osteochondrodysplasia; is a achondroplasia; is a Infant, Newborn, Diseases; is a Congenital Limb Deformities
Child terms with annotated genes: Torrance type platyspondylic dysplasia (1)
Evidence codes: IEA electronic annotation

Associated genes (2):
- hspg2 (heparan sulfate proteoglycan 2): implicated via orthology, IEA based on Hspg2 (Mmu)
- fgfr3 (fibroblast growth factor receptor 3 (achondroplasia, thanatophoric dwarfism)): implicated via orthology, IEA based on FGFR3 (Hsa), Fgfr3 (Mmu) | marker via orthology, IEA based on FGFR3 (Hsa)

Further genes annotated to more specific terms (1):
- col2a1 (collagen, type II, alpha 1)
